Organism: Homo sapiens
Source: Harmonizome dataset COMPARTMENTS Curated Protein Localization Evidence Scores 2025
Set type: cellular component
Association: protein-cellular component associations by integrating evidence from manual literature curation
Measurement: association by literature curation

Genes (348):
ALS2, ZNF804A, MLPH, DGKI, ARF4, ZC3H14, EPHA5, L1CAM, TMEM222, TRIM9, RAB27A, GCHFR, MARK2, ATXN10, DBN1, SKOR1, KCNE3, SOD1, C4A, PPFIA2, LNX1, DNER, STX4, SLC6A4, CAMK2A,
TMEM266, TANC2, MARK1, MARK3, SLITRK2, PPP3CA, ANKS1B, FRMPD4, AZIN2, GPR179, ACAD9, SRGAP2, PTCHD1, ACTN2, MARK4, DSCAM, LAMP5, FGF13, PLK2, GSK3A, RBM3, MAGED4, GRM7, RTN4R, ARHGEF15,
TSC22D4, GPER1, PKN1, GRIK3, CTTNBP2, CRIPT, MAPK8IP3, SYNDIG1, ATP2B4, PSEN1, CDK5R1, EPHB2, ATCAY, DTNBP1, MMP12, INPP5A, CORIN, TENM2, DHX36, NSG1, MPP2, MYO1D, GRM5, MCRS1, ZFYVE27,
SGCE, GRIA1, NSG2, RPL28, RPS6, MAGI2, NCDN, KCND2, STRN3, GPHN, DNM3, ADGRB1, PI4K2A, NEURL1, CNIH2, SEPTIN4, RACK1, SEPTIN14, ELFN1, ARC, STAT1, OPRM1, CAPN2, DIP2B, DIP2A,
PRKCG, CDK5, BNIP3, CLU, RAB17, PDLIM4, CNTNAP2, KCNB2, NF1, CPT1C, STAU1, NSMF, KIRREL3, KNDC1, FARP1, SACS, FYN, GIGYF2, PTPRU, GABRB2, SLC4A10, ELAVL4, ZDHHC12, CPNE6, MED12,
ZNF385A, SARM1, KCNK2, SIPA1L1, SRCIN1, SLC4A8, APOD, VSTM5, APOE, DAGLA, SHISA9, KCNA1, KCNA2, LRP2, APP, FYCO1, FMR1, KIF3B, CRHBP, CPEB4, TMEM185A, NLGN4X, RGS8, HDAC6, DRD1,
AMIGO1, GABRB3, RGS14, RGS12, SYAP1, ADCY8, ADCY2, LRRK2, ARFGEF2, NR1D1, SLC18A2, CHRNA3, DOCK10, MAPT, CHRNA4, KPNA1, CPEB3, PRNP, RELN, CYP46A1, ATP7A, ABI2, TRAPPC4, COBL, EPHA8,
UHMK1, HSP90AB1, FCGR2B, EPHA7, HTR1B, HTR1D, SCGN, KCNC4, EPHA6, EPHA10, MAP6, TAOK2, HRH4, P2RY1, AKAP5, NTRK2, HRH2, HTR7, TRAK1, SLC5A7, SLC6A6, IL1RAPL1, EPHA4, HTR6, EPHA3,
DYRK1A, TRAK2, HRH3, HAP1, ARHGAP44, CNIH3, SLC1A1, GRID2, HIP1R, ABI3, NEDD4, HSP90AA1, KCNA4, SHANK1, SHANK2, ABITRAM, PRKAR2B, CD2AP, SORBS2, GIPC1, MAP1B, MAP1S, USP8, SHANK3, KCND3,
KCND1, METAP2, LZTS3, NSF, PENK, NLGN1, MTMR2, PRSS12, HCN4, HCN2, HCN3, LZTS1, NPFF, METAP1, STRN4, RIN3, SYT12, CDKL5, PTK2B, SAMD14, GRIA4, CCR2, HCN1, KLHL1, OPHN1,
APBA1, KIF1C, KIF1B, KIF1A, APBA3, APBA2, NGF, SHISA6, HTR2A, RHOA, INSR, SPG11, BDNF, EPHB6, EPHB1, EPHB3, DHX34, ANK3, BIN1, LLGL1, RNASE1, STRN, THY1, HTR2C, GSK3B,
SMOX, CHRM1, CHRM2, CHRM3, CHRM4, CHRM5, RAB8A, ZWINT, FZD4, GRIA3, KCNC3, SLC8A1, HTR2B, GABRE, KCNC1, GABRG1, GABRG2, GABRG3, HTR4, KCNC2, SLC8A2, SLC8A3, BAG2, SEZ6, KCNN2,
MAPK8, SYNPO, RAB5A, CDC42, SHISA8, TUBB3, CRHR2, DRD4, GRIA2, KCNB1, COMT, CALB1, HTR5A, PPP1R9B, PPP1R9A, HOMER2, HOMER3, HOMER1, PDYN, NTF3, WFS1, NTF4, GABRA2, GABRA3, HTR1A,
ABL1, CALB2, SLC32A1, PNOC, GPRIN1, PRKAA1, PRKAA2, PTK2, ADORA1, HTR1F, HTR1E, SHISA7, GABRA1, GABRA6, GABRA4, GABRA5, DRD2, BRINP1, BRINP2, BRINP3, BSN, USP50, ADORA3

Gene set: Dendrite
A neuron projection that has a short, tapering, often branched, morphology, receives and integrates signals from other neurons or from sensory stimuli, and conducts a nerve impulse towards the axon or the cell body. In most neurons, the impulse is conveyed from dendrites to axon via the cell body, but in some types of unipolar neuron, the impulse does not travel via the cell body. (Gene Ontology, GO_0030425)
Link: http://amigo.geneontology.org/amigo/term/GO:0030425
